LINC02274
Homo sapiens, Enrichr library lncHUB lncRNA Co-Expression

Set type: genes whose expression correlates most with the named gene across public RNA-seq samples
Resource: https://amp.pharm.mssm.edu/lnchub/

Genes (100):
ACAD11, ADGRL4, ADSS1, AGBL3, ALPK2, ANGPTL4, ANKRD33B, ANXA4, ARHGEF28, ARSB, ASPA, BICC1, BIVM, BNIP3, BNIP3L, CCDC198, CD70, CDH6, CDK18, CLEC18A, CLEC18B, CLEC18C, CLTRN, CNDP2, COL23A1,
COXFA4L2, CRYZ, CUBN, DAB2, EGLN3, ENPEP, ENPP3, EPB41L4A, ESM1, EXOC3L2, FAM149A, FBXL5, FBXO16, FBXO17, FLT1, GAL3ST1, GALNT14, GPR4, HILPDA, HPCAL1, IKBIP, INSIG2, INSR, KANSL1L, KRABD3,
KSR1, MYOCOS, NAT8, NNMT, NOL3, NPHP3-ACAD11, NRP1, PDZK1, PDZK1IP1, PFKP, PLEKHA1, PLIN2, POFUT4, POU3F3, PREPL, PRKAA2, RBP5, SEC14L6, SEMA5B, SLC15A4, SLC16A12, SLC16A4, SLC17A3, SLC22A11, SLC22A2,
SLC28A1, SLC2A5, SLC37A4, SLC3A1, SLC5A10, SLC6A13, SLC6A3, SLCO4C1, SMPDL3A, SPAG4, TAL2, TCN2, TGFA, TINAG, TLR3, TM4SF18, TMEM140, TMEM37, TNFAIP6, TNIP1, TRABD2B, UBA5, UGT2A3, VCAM1, ZNF395
